# Valine, leucine and isoleucine degradation WP1451

Organism: Caenorhabditis elegans
Source: WormEnrichr library WikiPathways 2018
Set type: genes taking part in a curated pathway

Genes (32):
acds-10, acdh-3, ech-7, ech-5, Y44A6D.5, ech-1.1, C05C10.3, kat-1, ech-1.2, ech-6, ech-3, acdh-7, ard-1, F54C8.1, ech-8, T02G5.7, bcat-1, dbt-1, ech-2, ech-9, acdh-8, acdh-10, bckd-1B, hacd-1, pcca-1,
ivd-1, hadb-1, Y71G12B.10, pccb-1, bckd-1A, acaa-2, B0272.3
